GO term: protein import into mitochondrial intermembrane space
Species: Bos taurus
Database: Gene Ontology annotations
Description: The import of proteins from the cytosol across the outer mitochondrial membrane into the intermembrane space.
Identifier: GO:0045041
Synonyms: mitochondrial intermembrane space protein import; protein import into mitochondrial IMS; protein transport into mitochondrial IMS; protein transport into mitochondrial intermembrane space
Parent terms: is a mitochondrial protein import pathway
Child terms with annotated genes: protein import into the intermembrane space via the disulfide relay system (1)
Aspect: biological process
Evidence codes: IBA biological aspect of ancestor; IEA electronic annotation

Genes annotated directly (3):
- HSPD1 (heat shock protein family D (Hsp60) member 1): involved in, IBA
- CHCHD4 (coiled-coil-helix-coiled-coil-helix domain containing 4): involved in, IEA; IBA
- CCS (copper chaperone for superoxide dismutase): involved in, IEA
